microRNA set: PSMD5
Species: Homo sapiens
Database: miEAA, miRTarBase mature

microRNAs (4):
hsa-miR-26b-5p, hsa-miR-32-5p, hsa-miR-92a-3p, hsa-miR-92b-3p
